GO term: regulation of reciprocal meiotic recombination
Species: Arabidopsis thaliana
Database: Gene Ontology annotations
Description: Any process that modulates the frequency, rate or extent of recombination during meiosis. Reciprocal meiotic recombination is the cell cycle process in which double strand breaks are formed and repaired through a double Holliday junction intermediate.
Identifier: GO:0010520
Parent terms: is a regulation of DNA recombination; is a regulation of cell cycle process; is a regulation of reproductive process
Regulates: regulates reciprocal meiotic recombination
Child terms with annotated genes: positive regulation of reciprocal meiotic recombination (1); negative regulation of reciprocal meiotic recombination (4)
Aspect: biological process
Evidence codes: IMP mutant phenotype

Genes annotated directly (3):
- AT4G18490 (uncharacterized protein): involved in, IMP PMID:41254312
- AT5G63370 (Protein kinase superfamily protein): involved in, IMP PMID:32047050
- HSBP (heat shock factor binding protein): involved in, IMP PMID:35670129

Further genes annotated to more specific terms (5):
- AT1G04650 (holliday junction resolvase)
- AT1G12790 (DNA ligase-like protein)
- AT3G27120 (P-loop containing nucleoside triphosphate hydrolases superfamily protein)
- FANCM (DEAD/DEAH box RNA helicase family protein)
- MSH2 (MUTS homolog 2)
